microRNA set: HIST2H2BF
Species: Homo sapiens
Database: miEAA, NPInter mature

microRNAs (5):
hsa-miR-615-3p, hsa-miR-1180-3p, hsa-miR-25-3p, hsa-miR-760, hsa-miR-125b-5p
